Organism: Homo sapiens
Source: Harmonizome dataset DisGeNET Gene-Disease Associations
Set type: disease
Association: gene-disease associations curated from genetic association studies
Measurement: genetic association by data aggregation from genome-wide association and other genetic association studies

Genes (505):
ABCB1 ABCC1 ABL1 ACKR3 ACTB ADAM11 ADAM21 ADRA1A ADRA2B AGRP AHI1 AHR AHSA1 AICDA AIMP2 AKAP13 AKT1 ALK AMFR ANK1 APC APOBEC3G APRT ARTN ASCC2
ASZ1 ATF2 ATF3 ATF7IP ATG7 ATL1 ATL2 ATL3 ATM ATN1 AZI2 B2M BAD BAK1 BATF BAX BCAP31 BCL10 BCL11B BCL2 BCL2L1 BCL6 BCR BIRC5 BMP6
BRS3 BUB1 BUB1B CA9 CADM1 CADM4 CARD11 CASP2 CASP3 CASP8 CAT CAV1 CCL1 CCL18 CCL2 CCL20 CCL21 CCL22 CCL27 CCL3 CCNB1 CCND1 CCND3 CCR10 CCR4
CCR7 CCR9 CD151 CD247 CD27 CD274 CD28 CD34 CD38 CD3D CD3G CD40LG CD44 CD5 CD52 CD58 CD68 CD69 CD70 CD80 CD86 CD9 CDK2 CDK5R1 CDK9
CDKN1A CDKN1B CDKN2A CDKN2B CDKN2D CENPV CES1 CFDP1 CFLAR CHP1 CIB1 CISH CLDN10 CLEC11A CNKSR3 CNOT3 CNTN2 CREB1 CREBBP CRK CRP CSNK1A1 CSNK2A1 CSNK2B CTAG1A
CTAG1B CTCF CTLA4 CTNNB1 CUX1 CX3CR1 CXCL8 CXCR4 CXCR6 CYP1A1 DCTN6 DDIT3 DEK DICER1 DLG1 DNALI1 DNTT DPP4 DSTN E2F4 EDNRA EGF EGFR EGR1 EIF4E
EIF4G2 ELAVL2 ENO2 EP300 EPC1 EPOR ERVW-1 ETS1 EZH2 F9 FAS FASLG FBXW7 FCGR3A FCGR3B FCGRT FEZF2 FKBP4 FN1 FOS FOSB FOSL2 FOXN2 FOXP2 FOXP3
FSCN1 FUT4 FYN GATA3 GATA4 GBP2 GDNF GEMIN4 GFI1 GLP1R GORASP1 GOSR1 GPHN GPR183 GPR42 GRAP2 GSN GSTM1 GSTO1 GZMM H2BC12L HAL HBZ HDAC8 HERPUD1
HGF HLA-A HLA-B HLA-DRB1 HNRNPA2B1 HSF1 HSP90AA1 ICAM1 ICOS IFI27 IFNA1 IFNA13 IFNA2 IFNB1 IFNG IFNL3 IFT172 IGH IKBKB IKZF2 IL10 IL13 IL15 IL16 IL17A
IL17F IL1A IL1B IL2 IL21 IL21R IL23A IL27 IL2RA IL2RB IL2RG IL3 IL4 IL5 IL6 IL6R IL7 IL9 ING1 IRF3 IRF4 IRF8 ISG20 ITGAL ITGAX
ITGB1 ITGB2 ITGB7 JAG1 JAK1 JAK3 JUN JUNB JUND KAT5 KIT KMT2A KMT2C KRT20 KRT7 LAT LBR LBX1 LCK LCN2 LCT LGALS1 LGALS3 LGALS9 LIF
LMO1 LMO2 LOC102724334 LORICRIN LOXL2 LPAR2 LRP1 LTA MAGI1 MAP2K7 MAP4K5 MAPK1 MAPK14 MAS1 MCL1 MDM2 MDM4 MET MFAP1 MIP MLH1 MMP2 MMP7 MMP9 MRC1
MRPL28 MS4A1 MSH2 MSH3 MSH6 MTAP MTHFR MTOR MTTP MUC1 MUM1 MVP MYB MYC NAMPT NCAM1 NCKIPSD NDRG2 NFE2L1 NFKB1 NFKB2 NLRP3 NOG NOS1 NOS2
NOTCH1 NOX5 NRF1 NRK NRP1 NRSN1 NSFL1C NXT1 OAS3 OPN1LW PAG1 PATJ PBK PCBP4 PCNA PDCD1 PDE4A PDLIM2 PDLIM5 PIAS3 PIK3CA PIK3CB PIK3CD PIK3CG PIM1
PIM3 PIN1 PLAU PLCG1 PLEK PLVAP PMEL PMS1 POLD4 POLDIP2 POLE4 POLK POT1 POTEF PRDM16 PRKCB PRMT5 PSMD10 PSMD2 PSMD9 PTEN PTH PTHLH PTPA PTPN13
PTPN22 PTPN6 PTPRA RAB4A RAD51 RAF1 RBL2 RBM45 RBP4 REG1A REL RELA RENBP RGS1 RHOA RNASE3 RNF19A RORC RPL17 RPL17-C18orf32 RPSA RTN4 S100A1 S100A4 S100B
SACM1L SART3 SATB1 SCLY SCT SELL SERPINH1 SIRT1 SLC12A9 SLC44A1 SMAD3 SMAD7 SMARCA4 SMARCB1 SNAP25 SNCA SND1 SOAT1 SOCS1 SOX4 SPATA2 SPOCK3 SPTAN1 SRPK1 SSTR4
STAMBPL1 STAT1 STAT3 STAT5A STAT5B SUB1 SUGP1 SUPT7L SYK SYT1 TAL1 TAL2 TARS1 TBC1D9 TBPL1 TBPL2 TCL1A TCL1B TDP1 TERF1 TERF2 TERT TET2 TFRC TGFB1
THBS1 THUMPD1 TICAM2 TIGAR TINF2 TLX1 TLX2 TLX3 TM9SF3 TMED2 TMED5 TMED7 TMED7-TICAM2 TMED9 TMSB4X TNF TNFRSF10A TNFRSF10B TNFRSF11B TNFRSF1A TNFRSF1B TNFRSF4 TNFRSF6B TNFRSF8 TNFSF10
TNFSF11 TOX TP53 TP63 TP73 TPPP TPX2 TRB TRG TSPO TXN TXNIP TYR UBL5 URM1 USP44 VAV1 VCAM1 VCP VEGFA VIM WNK1 WNT5A XIAP XPO1
ZAP70 ZDHHC16 ZEB1 ZNF282 ZNRD2

Gene set: Adult T-Cell Lymphoma/Leukemia
Link: https://www.disgenet.org/browser/0/1/0/C0023493
